# DNA binding, bending

Organism: Caenorhabditis elegans
Source: Gene Ontology annotations
Aspect: molecular function
Evidence codes: IDA direct assay; NAS non-traceable author statement

The activity of binding selectively and non-covalently to and distorting the original structure of DNA, typically a straight helix, into a bend, or increasing the bend if the original structure was intrinsically bent due to its sequence.

Genes annotated directly (1):
- ceh-37 (Homeobox domain-containing protein;Homeobox protein ceh-37): enables, IDA PMID:12711598

Complexes and other annotated entities (2):
- BAF chromatin remodeling complex: enables, NAS PMID:23457234
- PBAF chromatin remodeling complex: enables, NAS PMID:24421384

Identifier: GO:0008301
Synonyms: DNA bending activity; DNA bending involving DNA binding
Parent terms: is a DNA binding
